# steroid catabolic process

Organism: Macaca mulatta
Source: Gene Ontology annotations
Aspect: biological process
Evidence codes: IBA biological aspect of ancestor; IEA electronic annotation

The chemical reactions and pathways resulting in the breakdown of steroids, compounds with a 1,2,cyclopentanoperhydrophenanthrene nucleus.

Genes annotated directly (1):
- CYP1A2 (cytochrome P450 family 1 subfamily A member 2): involved in, IBA; IEA

Genes annotated directly: involved in, IBA (4):
- CYP1B1 (cytochrome P450 family 1 subfamily B member 1)
- CYP1A1 (cytochrome P450 family 1 subfamily A member 1)
- CYP1D1 (cytochrome P450 family 1 subfamily D member 1)
- HSD11B1 (hydroxysteroid 11-beta dehydrogenase 1)

Further genes annotated to more specific terms (12):
HSD17B6 CYP7A1 HSD17B11 CYP19A1 CYP24A1 CYP27B1 CYP46A1 AKR1D1 SULT1E1 CYP27A1 FGF23 SPP1

Identifier: GO:0006706
Synonyms: steroid breakdown; steroid catabolism; steroid degradation
Parent terms: is a steroid metabolic process; is a lipid catabolic process
Child terms with annotated genes: androgen catabolic process (3); estrogen catabolic process (1); glucocorticoid catabolic process (1); sterol catabolic process (4); vitamin D catabolic process (3); brexanolone catabolic process (1)
